# PD230002

Organism: Homo sapiens
Source: Probes & Drugs

Targets (9):
- ALDH1A1 (aldehyde dehydrogenase 1 family member A1): biochemical pActivity 4.4
- CYP1A2 (cytochrome P450 family 1 subfamily A member 2): biochemical pActivity 5.25
- CYP2C19 (cytochrome P450 family 2 subfamily C member 19): biochemical pActivity 4.9
- CYP2C9 (cytochrome P450 family 2 subfamily C member 9): biochemical pActivity 5.1
- CYP3A4 (cytochrome P450 family 3 subfamily A member 4): biochemical pActivity 5.55
- FFP: biochemical pActivity 4.9
- KMT2A (lysine methyltransferase 2A): biochemical pActivity 4.55
- MAPT (microtubule associated protein tau): biochemical pActivity 4.72
- MEN1 (menin 1): biochemical pActivity 4.55
